Gene list: OSC-19
Species: Homo sapiens
Database: Harmonizome dataset Sanger Dependency Map Cancer Cell Line Proteomics
Description: cell line derived from -666 (Catalogue of Somatic Mutations In Cancer)
Link: https://cellmodelpassports.sanger.ac.uk/passports/SIDM00566
Set type: cell line
Association: gene-cell line associations by differential expression of genes across cell lines
Measurement: protein expression by mass spectrometry

Higher abundance (99):
- ACTR6 (actin related protein 6)
- AGMAT (agmatinase (putative))
- ALDH6A1 (aldehyde dehydrogenase 6 family member A1)
- AMOT (angiomotin)
- APOL2 (apolipoprotein L2)
- ARHGEF7 (Rho guanine nucleotide exchange factor 7)
- ARL6IP6 (ARF like GTPase 6 interacting protein 6)
- C3 (complement C3)
- CAMSAP2 (calmodulin regulated spectrin associated protein family member 2)
- CASP14 (caspase 14)
- CDS2 (CDP-diacylglycerol synthase 2)
- CLDN1 (claudin 1)
- CNOT8 (CCR4-NOT transcription complex subunit 8)
- CYBRD1 (cytochrome b reductase 1)
- DDX24 (DEAD-box helicase 24)
- DHRS7 (dehydrogenase/reductase 7)
- DLST (dihydrolipoamide S-succinyltransferase)
- ERAP1 (endoplasmic reticulum aminopeptidase 1)
- EXD2 (exonuclease 3'-5' domain containing 2)
- EXOC1 (exocyst complex component 1)
- FARS2 (phenylalanyl-tRNA synthetase 2, mitochondrial)
- FNBP1 (formin binding protein 1)
- FSAF1 (40S small subunit processome assembly factor 1)
- FUT8 (fucosyltransferase 8)
- GCAT (glycine C-acetyltransferase)
- GLRX5 (glutaredoxin 5)
- GOLGA5 (golgin A5)
- GPATCH4 (G-patch domain containing 4 (gene/pseudogene))
- GSTK1 (glutathione S-transferase kappa 1)
- HACL1 (2-hydroxyacyl-CoA lyase 1)
- HECTD1 (HECT domain E3 ubiquitin protein ligase 1)
- HMGA2 (high mobility group AT-hook 2)
- HMGN4 (high mobility group nucleosomal binding domain 4)
- HMOX2 (heme oxygenase 2)
- HNRNPUL2 (heterogeneous nuclear ribonucleoprotein U like 2)
- HOXB1 (homeobox B1)
- HRAS (HRas proto-oncogene, GTPase)
- HTRA2 (HtrA serine peptidase 2)
- INF2 (inverted formin 2)
- ISCA2 (iron-sulfur cluster assembly 2)
- ITGB6 (integrin subunit beta 6)
- ITM2B (integral membrane protein 2B)
- IVD (isovaleryl-CoA dehydrogenase)
- KIAA1217 (KIAA1217)
- KRT5 (keratin 5)
- LMNB2 (lamin B2)
- LOC105369341 (uncharacterized LOC105369341)
- LOC105376613 (uncharacterized LOC105376613)
- MAVS (mitochondrial antiviral signaling protein)
- MTFP1 (mitochondrial fission process 1)
- MTRF1 (mitochondrial translation release factor 1)
- MYO1B (myosin IB)
- MYO3B (myosin IIIB)
- NCAPG (non-SMC condensin I complex subunit G)
- NUMA1 (nuclear mitotic apparatus protein 1)
- NUMB (NUMB endocytic adaptor protein)
- NUP98 (nucleoporin 98 and 96 precursor)
- OLR1 (oxidized low density lipoprotein receptor 1)
- OS9 (OS9 endoplasmic reticulum lectin)
- PAPOLG (poly(A) polymerase gamma)
- PCYT1B (phosphate cytidylyltransferase 1B, choline)
- PLEKHG3 (pleckstrin homology and RhoGEF domain containing G3)
- PLXNB2 (plexin B2)
- PROM2 (prominin 2)
- PTPRA (protein tyrosine phosphatase receptor type A)
- RAB15 (RAB15, member RAS oncogene family)
- RAB1B (RAB1B, member RAS oncogene family)
- RAB1C (RAB1C, member RAS oncogene family (pseudogene))
- RAB5A (RAB5A, member RAS oncogene family)
- RAB6A (RAB6A, member RAS oncogene family)
- RABEP1 (rabaptin, RAB GTPase binding effector protein 1)
- RCC1 (regulator of chromosome condensation 1)
- RDH11 (retinol dehydrogenase 11)
- RPAP3 (RNA polymerase II associated protein 3)
- SEL1L (SEL1L adaptor subunit of SYVN1 ubiquitin ligase)
- SIPA1 (signal-induced proliferation-associated 1)
- SLC6A16 (solute carrier family 6 member 16)
- SOD2 (superoxide dismutase 2)
- SP100 (SP100 nuclear body protein)
- STOM (stomatin)
- SUPT4H1 (SPT4 homolog, DSIF elongation factor subunit)
- SURF4 (surfeit 4)
- SVIL (supervillin)
- SYNE2 (spectrin repeat containing nuclear envelope protein 2)
- SYNJ2BP (synaptojanin 2 binding protein)
- SYTL1 (synaptotagmin like 1)
- TACSTD2 (tumor associated calcium signal transducer 2)
- TAMM41 (TAM41 mitochondrial translocator assembly and maintenance homolog)
- THBS1 (thrombospondin 1)
- TMEM43 (transmembrane protein 43)
- TNFAIP2 (TNF alpha induced protein 2)
- TRAM1 (translocation associated membrane protein 1)
- TRIM3 (tripartite motif containing 3)
- USP16 (ubiquitin specific peptidase 16)
- VN1R110P (vomeronasal 1 receptor 110 pseudogene)
- VPS4B (vacuolar protein sorting 4 homolog B)
- VTI1B (vesicle transport through interaction with t-SNAREs 1B)
- YLPM1 (YLP motif containing 1)
- ZNF148 (zinc finger protein 148)

Lower abundance (100):
ETF1 MAP3K3 CLCN7 LOC100418640 TOR4A GTF2F2 GMPPA CACYBP TIAL1 ACP1 EFCAB5 ANKS6 ZNF385A AP1G1 USP37 ARL15 GNPDA1 ARFGEF1 AAGAB ATP6V0D2 NRF1 SRSF6 TSNAX PPP1CC GRB2
SUPT16H FDPS SET RPS15 ATP6V0A2 HSPA14 IRF2BP1 CAPN5 RAB2B PCNP RBM12 OAS2 COG4 CTR9 ZNF768 DHX37 RANBP10 CCDC126 PCYT1A RBM33 CASC3 PVOP2 NAA15 PCYT2 INPP4B
YBX1 ZRANB2 PRKCI LARP7 EXOC4 TRIM56 ANAPC7 USP9X WDR82 RAPGEF4 DAXX USP15 GRWD1 DHX16 NSMCE2 NOSIP FABP5P11 PSME3 DHX30 POLR3A EIF2B3 CUL4A MED4 UBQLN1 ZMYM4
EIF5B UTP23 SBDS LOC101926989 MSI2 KPNA7 OSBP ITCH ATOX1 ATP1A2 COMMD3 CXXC1 ANP32B RPL5 ICAM2 YTHDF2 MCTS1 PDS5A API5 ZNF609 COPS6 PACSIN2 THUMPD1 VPS11 PPP4R2
